Set: CTCF_ES-Bruce4_mm9_1
Species: Mus musculus (genes given as human orthologs)
Database: Harmonizome dataset ENCODE Transcription Factor Binding Site Profiles
Set type: transcription factor binding site profile
Association: gene-transcription factor binding site profile associations by binding of transcription factor near transcription start site of gene in cell line
Measurement: transcription factor DNA-binding by ChIP-seq

Genes (3083):
AAAS, AADAT, AAMDC, AARS2, ABCA1, ABCA2, ABCA3, ABCB4, ABCB8, ABCC5, ABCD4, ABCG1, ABHD11, ABHD13, ABHD14A, ABHD14B, ABHD18, ABHD5, ABR, ABRAXAS1, ABTB1, ACAA2, ACACA, ACADS, ACADVL,
ACBD5, ACCS, ACCSL, ACE, ACHE, ACKR3, ACOT11, ACOT2, ACRBP, ACSL3, ACSL6, ACSS2, ACTB, ACTL10, ACTN2, ACTR1A, ADAM12, ADAM17, ADAM32, ADAMTS1, ADAMTS15, ADAMTS16, ADAMTS2, ADAMTS8, ADAMTSL2,
ADAMTSL5, ADAP1, ADAR, ADCK2, ADCY2, ADCY4, ADCY5, ADCY7, ADD2, ADGRB1, ADGRB2, ADGRF3, ADH1A, ADK, ADM, ADNP, ADNP2, ADORA2A, ADPGK, ADPRHL1, ADRA1B, ADRA1D, ADRA2B, ADRA2C, ADSL,
ADSS1, ADSS2, AFAP1L2, AFG2B, AFMID, AGO1, AGO2, AHCYL1, AHCYL2, AHRR, AIFM3, AIP, AIPL1, AIRE, AJAP1, AJM1, AKAP14, AKAP8L, AKT1, ALCAM, ALDH18A1, ALDH1A2, ALDH5A1, ALDH7A1, ALDH8A1,
ALG10B, ALKBH2, ALKBH4, ALKBH7, ALMS1, ALOX15B, ALOXE3, ALPK1, ALPL, ALS2, AMDHD1, AMFR, AMH, AMIGO3, AMMECR1L, AMN, ANGPT1, ANGPTL6, ANK2, ANK3, ANKH, ANKLE1, ANKRD13B, ANKRD13D, ANKRD33,
ANKRD34C, ANKRD39, ANKRD40, ANKRD52, ANKRD53, ANKRD6, ANP32B, ANTXR1, AOX1, AP1AR, AP1B1, AP3M1, AP4E1, AP5B1, AP5S1, APBA2, APBB2, APEH, APEX2, APLF, APOA1, APOB, APOBEC2, APOBEC3B, APOLD1,
APP, AQR, ARF5, ARHGAP19, ARHGAP26, ARHGAP30, ARHGAP9, ARHGDIA, ARHGEF12, ARHGEF16, ARHGEF17, ARHGEF39, ARID2, ARL15, ARL4A, ARL4D, ARL5C, ARL6IP5, ARL8B, ARMC10, ARMC5, ARMC7, ARMC9, ARMCX6, ARPC5,
ARRDC3, ART1, ARV1, ARVCF, ASAP2, ASB16, ASB18, ASB4, ASB6, ASCL4, ASCL5, ASF1A, ASF1B, ASGR1, ASIC1, ASIC5, ASL, ASNS, ASPNAT, ASS1, ATAD2B, ATCAY, ATF3, ATG101, ATG16L1,
ATG9B, ATL1, ATMIN, ATOH8, ATOSB, ATP11A, ATP11C, ATP2A3, ATP2C2, ATP5F1D, ATP5ME, ATP5MJ, ATP5PB, ATP6V0D1, ATP6V0E2, ATP6V1A, ATP6V1D, ATP6V1G2, ATP7A, ATP8B1, ATP8B2, ATP8B3, ATP9A, ATRAID, ATRNL1,
ATXN2L, ATXN3, ATXN7L1, AUP1, AURKAIP1, AVL9, AVPR1A, AVPR1B, AZIN1, B3GALNT1, B3GAT2, B3GLCT, B3GNT3, B3GNT7, B3GNT8, B3GNT9, B4GALNT3, B4GALT6, B9D1, B9D2, BACE1, BACE2, BAK1, BAMBI, BARX2,
BASP1, BAZ1B, BAZ2A, BBC3, BBS1, BBS10, BCAS2, BCL2, BCL2L11, BCL2L13, BCL7C, BCLAF3, BDH2, BDNF, BECN1, BEND3, BEND6, BEST1, BEST2, BHLHE40, BICC1, BICDL1, BICDL2, BIVM, BLOC1S3,
BLTP2, BLVRB, BMP1, BMP7, BMP8A, BOD1L1, BOLA1, BOLA2, BOLA3, BOLL, BORCS5, BPI, BPIFA2, BPIFB1, BPTF, BRD7, BRI3BP, BRK1, BRSK2, BRWD3, BSCL2, BSND, BSPRY, BSX, BTBD16,
BTBD17, BTBD18, BTBD6, BTC, BTNL10P, BYSL, C10orf90, C11orf52, C11orf86, C12orf56, C16orf46, C16orf90, C17orf58, C17orf78, C18ORF21, C1GALT1, C1orf115, C1orf35, C1orf52, C1orf94, C1QA, C1QBP, C1QC, C1QL1, C1QL2,
C1QL4, C1QTNF9, C1R, C1RL, C22orf23, C2CD4A, C2CD4B, C2CD4D, C2orf42, C2orf68, C4orf36, C4orf51, C5orf15, C5orf63, C6orf118, C6orf15, C6orf89, C8orf34, C8orf82, C9orf152, C9orf40, CA13, CA14, CA2, CAB39,
CABIN1, CABP1, CABYR, CACHD1, CACNA1H, CACNA1S, CACNG7, CACYBP, CADPS, CALB2, CALCA, CALCB, CALCOCO2, CALR, CALY, CAMK1D, CAMKK2, CAMTA1, CAMTA2, CAND2, CAPN1, CAPN2, CAPN5, CAPN8, CARD9,
CARM1, CARMIL1, CARS1, CARS2, CASK, CATSPERG, CATSPERZ, CAV1, CBLN1, CBR3, CBX2, CBY1, CC2D1B, CCBE1, CCDC102A, CCDC106, CCDC117, CCDC122, CCDC126, CCDC137, CCDC142, CCDC182, CCDC183, CCDC28A, CCDC38,
CCDC42, CCDC59, CCDC6, CCDC71L, CCDC73, CCDC85A, CCDC88B, CCIN, CCL1, CCNA2, CCNB1, CCNC, CCNJL, CCNY, CCP110, CCR10, CCT6B, CD151, CD164, CD276, CD300LG, CD47, CD55, CD6, CD7,
CD96, CDC14A, CDC26, CDC34, CDC40, CDC42BPG, CDC42EP2, CDC42EP4, CDC50B, CDC50CP, CDC6, CDC73, CDH22, CDH24, CDH7, CDIPT, CDK16, CDK17, CDK18, CDK19, CDK20, CDK2AP2, CDK5RAP1, CDK6, CDK9,
CDKL4, CDKN2B, CDS2, CDT1, CDX1, CEBPA, CEBPB, CEBPD, CELF1, CELF5, CELSR1, CELSR3, CEMIP, CEMIP2, CENATAC, CENPB, CENPC, CENPS, CEP135, CEP55, CEP76, CEP85, CERCAM, CFAP100, CFAP184,
CFAP210, CFAP276, CFAP43, CFAP52, CFAP68, CFAP90, CFAP97D1, CFTR, CGNL1, CGREF1, CHAD, CHADL, CHAT, CHD9, CHEK2, CHKA, CHKB, CHMP1A, CHMP7, CHRM1, CHRM4, CHRM5, CHRNA7, CHRNA9, CHRNG,
CHST2, CHST7, CHSY1, CIAO3, CIART, CIDEB, CIMAP1A, CIPC, CIROZ, CIZ1, CLCC1, CLCN2, CLCN3, CLCN4, CLDN1, CLDN20, CLDN23, CLEC18A, CLEC2D, CLPP, CLPTM1, CLSTN2, CMTM3, CMTM5, CMTM6,
CMTM8, CNEP1R1, CNFN, CNIH1, CNMD, CNN3, CNNM2, CNNM3, CNPPD1, CNPY1, CNTFR, CNTNAP1, CNTNAP3, COG2, COIL, COL12A1, COL13A1, COL1A2, COL23A1, COL26A1, COL27A1, COL5A1, COL6A2, COL9A2, COLEC12,
COMT, COPG1, COPRS, COPS5, COPS7A, COQ8B, CORO1C, COX14, COX15, COX17, COX19, COX6A1, CPE, CPEB3, CPED1, CPLANE2, CPN1, CPNE2, CPSF1, CPT1A, CPZ, CR1L, CR2, CRB2, CRB3,
CRBN, CREB3L1, CREBL2, CREG2, CRHR1, CRIPTO, CRISP2, CROCC, CRTAC1, CRTAP, CRY1, CRYBA2, CRYBB3, CRYZ, CSF3, CSGALNACT1, CSMD3, CSN1S2BP, CSNK2A2, CSPP1, CST6, CTBP1, CTCF, CTCFL, CTHRC1,
CTSA, CTSH, CTSO, CTXN1, CUL4A, CUTC, CUX1, CWF19L2, CWH43, CXCL12, CXCL2, CXCL3, CXCR4, CYB561, CYB561D1, CYBRD1, CYC1, CYP19A1, CYP1A1, CYP1B1, CYP21A2, CYP26A1, CYP26C1, CYP27A1, CYP27B1,
CYP2W1, CYP46A1, CYREN, CYRIB, CYS1, CYTH4, DAB1, DACT1, DACT2, DAGLA, DALRD3, DAPK1, DAPK2, DAZAP2, DAZL, DBNDD1, DBNL, DBT, DCAF12L1, DCBLD1, DCTN1, DCTPP1, DDAH2, DDB2, DDIAS,
DDIT4, DDR1, DDT, DDX18, DDX20, DDX24, DDX27, DDX41, DDX46, DECR2, DEF6, DEF8, DEFB119, DEFB129, DENND10, DENND2B, DENND4B, DENND6B, DENR, DEPDC7, DEPTOR, DERA, DESI2, DGCR6, DGKZ,
DHFR, DHRS9, DHX16, DHX34, DHX37, DHX57, DHX58, DHX9, DIAPH1, DIDO1, DIP2A, DIPK1A, DIRAS2, DISC1, DKK1, DKK2, DKK4, DLG3, DLGAP4, DLGAP5, DLK2, DLL3, DLL4, DMTN, DMWD,
DNAH1, DNAH2, DNAH7, DNAI1, DNAJB14, DNAJB2, DNAJB9, DNAJC11, DNAJC12, DNAJC22, DNAJC7, DNASE1L2, DNASE1L3, DNER, DNLZ, DNM1, DNM1L, DNMBP, DNMT3A, DNMT3L, DNPEP, DOCK3, DOCK8, DOK7, DOP1B,
DPEP3, DPF3, DPH7, DPY19L1, DPY30, DPYSL5, DRC12, DRC2, DRD1, DSCR8, DSE, DSEL, DST, DTD1, DTNBP1, DTX3L, DTYMK, DUOXA1, DUS3L, DUSP1, DUSP12, DUSP16, DUSP23, DUSP28, DUSP3,
DUSP8, DVL2, DVL3, DYNC1LI2, DYNLL2, DYNLT5, E2F5, ECHDC1, ECHDC2, ECT2L, EDAR, EDN1, EDRF1, EEF2, EEF2K, EEIG2, EFCAB14, EFCAB6, EFNA1, EFNB1, EFNB2, EGLN3, EGR1, EGR2, EHBP1L1,
EHD1, EHD2, EHD3, EHHADH, EID2, EID2B, EIF2AK1, EIF2B4, EIF2S1, EIF2S3, EIF3F, EIF5B, ELAC1, ELAPOR1, ELAPOR2, ELAVL4, ELF3, ELF4, ELF5, ELFN1, ELMO1, ELN, ELOB, ELOVL2, ELOVL4,
EMILIN2, EML3, EMP2, ENC1, ENDOV, ENOPH1, ENTPD6, EOGT, EOMES, EPB41L4A, EPHA4, EPHA6, EPHB1, EPHB3, EPHB6, EPO, EPPIN, EPS15L1, ERAP1, ERBB3, ERC2, ERCC1, ERCC4, EREG, ERFE,
ERH, ERI1, ERICH2, ERICH4, ERICH6B, ERLIN2, ERMAP, ERMP1, ERRFI1, ESAM, ESCO1, ESPN, ESS2, ETHE1, ETS2, ETV2, EVA1C, EXD2, EXOC6, EXOG, EXOSC6, EXT2, EXTL3, EYA2, EZH1,
F3, FAAP100, FABP12, FADD, FADS1, FADS2, FADS3, FADS6, FAF2, FAM124A, FAM131B, FAM133B, FAM151B, FAM156A, FAM161A, FAM167B, FAM171A1, FAM171A2, FAM174C, FAM20A, FAM219A, FAM220A, FAM222A, FAM227A, FAM228B,
FAM234A, FAM241B, FAM32A, FAM3A, FAM3C, FAM43A, FAM50B, FAM78A, FAM78B, FAM89B, FANCA, FANCC, FANCE, FARP1, FASTKD5, FAT4, FBL, FBP2, FBXL13, FBXL22, FBXL6, FBXL9P, FBXO11, FBXO32, FBXO33,
FBXO42, FBXO43, FBXO46, FBXO47, FBXO6, FCHO2, FCHSD2, FDXACB1, FEM1A, FERMT3, FES, FGD2, FGD6, FGF13, FGF16, FGF18, FGF19, FGF7, FGFBP3, FGFR2, FGFRL1, FHDC1, FHIP2A, FHOD3, FIBIN,
FIG4, FIGNL2, FIMP1, FJX1, FKBP10, FKBP2, FKBP4, FKBP7, FLII, FLNB, FLOT1, FLRT1, FLRT3, FMC1, FMN2, FMNL3, FMO4, FMOD, FNBP1, FNBP1L, FNDC8, FNDC9, FNIP2, FNTA, FNTB,
FOSB, FOSL2, FOXA1, FOXA2, FOXA3, FOXD2, FOXE1, FOXJ1, FOXL2, FOXN4, FOXO6, FOXQ1, FOXS1, FPGS, FREM2, FRG1, FRK, FRS3, FRY, FSBP, FUCA1, FUT7, FUZ, FXR2, FXYD3,
FXYD7, FYTTD1, FZD7, FZD8, FZR1, G0S2, GAA, GAB1, GABBR2, GABRA5, GABRB1, GABRG3, GAD1, GADD45G, GALNT13, GALNT14, GALNT16, GALNT4, GALNTL5, GALP, GALR1, GALT, GAPDHS, GAREM1, GAS1,
GAS2L1, GASK1B, GATA3, GATA6, GATAD1, GATB, GBX1, GCC1, GCLM, GCN1, GCNT3, GDA, GDF2, GDF5, GDF7, GDNF, GDPD2, GDPD5, GEMIN4, GET1, GFM1, GFRA4, GGA1, GGCT, GGT7,
GHR, GIGYF1, GIMAP3P, GIMAP8, GIN1, GIPC3, GIPR, GJA4, GJB2, GJC2, GLDN, GLI1, GLI2, GLIPR1L1, GLIPR2, GLIS2, GLP2R, GLRA1, GLYCTK, GMFG, GNA14, GNAI3, GNAS, GNE, GNG10,
GNG3, GNG8, GNL3L, GNMT, GNPDA1, GOLGA2, GOLGB1, GOLT1A, GON7, GOSR1, GOT2, GP9, GPAA1, GPHA2, GPN1, GPR107, GPR108, GPR135, GPR156, GPR157, GPR160, GPR162, GPR37L1, GPR39, GPR4,
GPRC5B, GPX8, GRB14, GREB1L, GRIFIN, GRIN2A, GRIN2B, GRIN2C, GRIN3A, GRK2, GRK4, GRK5, GRM8, GRN, GRPR, GSK3A, GSTM1, GSTO2, GTF2H2, GTPBP10, GTPBP4, GTSF1L, GUCA1B, GUCY1A2, GULP1,
GYS1, GZF1, H1-10, H1-6, H1-9P, H2AC11, H2AC13, H2AZ1, H2BC11, H2BC13, H2BC14, H3-3A, H3-3B, H4C11, H4C3, H6PD, HAL, HAP1, HAPLN1, HAPLN2, HAPLN3, HARS1, HARS2, HAS2, HASPIN,
HAUS4, HAUS7, HBQ1, HCAR1, HCN1, HCN3, HCRTR1, HDAC1, HDAC10, HDDC3, HEATR5A, HECTD3, HELZ, HEPACAM2, HERC4, HES1, HES2, HEXIM1, HGFAC, HHIPL1, HIBADH, HIC1, HIF1AN, HIF3A, HIPK2,
HJURP, HLA-DQB1, HLA-E, HM13, HMCN1, HMG20A, HMG20B, HMGCS2, HNRNPDL, HNRNPH1, HNRNPH3, HNRNPUL1, HOGA1, HOMER3, HOOK2, HOXA10, HOXA3, HOXC10, HOXC5, HOXD10, HOXD12, HPCA, HPN, HPS1, HRH1,
HRK, HROB, HS1BP3, HS3ST1, HS3ST2, HS3ST3B1, HS3ST4, HS3ST5, HSCB, HSD17B6, HSD3B7, HSPB9, HTR1A, HTR1B, HTR1D, HTR3B, HTR6, HTR7, HTRA2, HTRA3, HUNK, HYCC1, HYI, IAH1, ICAM2,
ICAM4, ICOSLG, IDH1, IDH3G, IDUA, IFIH1, IFIT2, IFNB1, IFT38, IFT46, IFT80, IGF1R, IGFBP3, IGFBP4, IGFBP7, IGSF21, IGSF9, IKBKG, IL17RC, IL18R1, IL1RAPL2, IL20RA, IL27RA, IL3RA, IL6R,
ILDR2, ILF3, INA, ING5, INHBB, INHBE, INO80D, INPP1, INPP5A, INPP5E, INSRR, INSYN2A, INSYN2B, INTS1, INTS14, INTS15, IPO9, IQGAP2, IQSEC1, IQUB, IRAG1, IRAK1, IRAK3, IRF5, IRF7,
IRF9, IRGQ, IRS1, IRS2, IRS4, IRX2, IRX6, ISG20L2, ISOC2, ITGA10, ITGA2, ITGA3, ITGA4, ITGA7, ITGA8, ITGA9, ITGB4, ITIH1, ITM2C, ITPK1, ITPRIP, JADE2, JAG1, JAG2, JAGN1,
JAK2, JAM2, JUN, KANK1, KANSL1, KAZALD1, KBTBD13, KCNA7, KCNB1, KCNG1, KCNG2, KCNG3, KCNH1, KCNH4, KCNH5, KCNIP2, KCNJ11, KCNJ2, KCNJ6, KCNK15, KCNK4, KCNMA1, KCNMB4, KCNQ3, KCNS2,
KCTD11, KCTD12, KCTD18, KCTD19, KCTD6, KCTD8, KDM1A, KDM7A, KEL, KHK, KIAA0040, KIAA1191, KIAA1549, KIF1B, KIF20B, KIF23, KIF26A, KIF26B, KIFC1, KIFC2, KIRREL2, KISS1, KIT, KLC3, KLF1,
KLF16, KLHDC10, KLHDC9, KLHL11, KLHL24, KLHL25, KLK10, KMT2B, KMT5B, KPNA6, KPTN, KREMEN2, KRT8, KRT83, KRTAP10-7, KRTAP12-2, KRTCAP2, KRTCAP3, KYAT3, L1TD1, LACC1, LACTBL1, LAMA1, LAMA5, LAMC1,
LAMC3, LAMTOR2, LANCL3, LDLRAD4, LEMD1, LENG1, LETMD1, LGALS12, LGALS8, LGI1, LGR5, LGR6, LHFPL6, LHFPL7, LIAT1, LIG4, LIMD1, LIMD2, LIMK1, LIMK2, LIMS2, LIN28A, LIN54, LINGO2, LIPG,
LIPT2, LIX1, LMBRD1, LMOD3, LMTK2, LNX2, LOC100505478, LOC100505767, LOC102723545, LOXL1, LPAR3, LPCAT3, LPCAT4, LRCOL1, LRFN5, LRIG2, LRP1, LRP10, LRP2BP, LRP4, LRP8, LRRC15, LRRC24, LRRC36, LRRC3C,
LRRC45, LRRC4C, LRRC59, LRRC71, LRRC73, LRRC75A, LRRK1, LRRN3, LRRN4CL, LRWD1, LSM2, LSM4, LSMEM1, LTB, LTB4R2, LTBP1, LTC4S, LTO1, LURAP1L, LY6G5B, LY6K, LYL1, LYPD1, LYRM7, LYZL4,
M6PR, MACROD1, MACROH2A2, MAD2L2, MAF1, MAFB, MAGEE1, MAGEE2, MAGEL2, MAGIX, MAMDC2, MAN2A1, MAN2C1, MAP1A, MAP1LC3B, MAP2K1, MAP3K15, MAP3K3, MAP3K5, MAP4K2, MAP4K5, MAP7, MAPK14, MAPK1IP1L, MAPK3,
MAPK9, MAPKAPK5, MAPKBP1, MAPT, MARCHF11, MARCHF5, MARCKS, MARCKSL1, MARK4, MARS1, MAST1, MAT2A, MATCAP2, MATN2, MBD1, MBOAT2, MC1R, MC3R, MCIDAS, MCM5, MCM9, MCPH1, MCTP1, MDGA1, MDGA2,
MDM2, MDP1, MEAF6, MED11, MED12L, MED13, MED15, MED19, MED20, MED23, MEF2D, MEGF10, MEGF11, MEGF8, MEI4, MEIS3, MELTF, MEMO1, MERTK, MESP1, MEST, METTL13, METTL17, METTL21A, METTL24,
METTL25, METTL25B, METTL2A, METTL5, MEX3B, MFHAS1, MFSD6L, MFSD8, MGAT5B, MGST3, MICAL3, MIDN, MIEF2, MIF4GD, MINAR1, MIPEP, MIR103A1, MIR1199, MIR136, MIR141, MIR148B, MIR149, MIR17, MIR187, MIR18A,
MIR191, MIR19A, MIR200C, MIR20A, MIR24-2, MIR27A, MIR2861, MIR3065, MIR338, MIR375, MIR3960, MIR425, MIR432, MIR449A, MIR449B, MIR449C, MIR5100, MIR615, MIR718, MIR759, MIR762, MIS18BP1, MISO1, MISP, MKRN2,
MLF2, MLLT1, MLLT6, MLST8, MLXIPL, MMAA, MMP17, MMRN2, MN1, MND1, MNX1, MOB3B, MOCOS, MOCS1, MORC1, MORC4, MORF4L1, MORN2, MORN3, MOS, MPP2, MRAP2, MREG, MRGBP, MRGPRE,
MRM1, MRM2, MROH5, MRPL11, MRPL17, MRPL20, MRPL23, MRPL33, MRPL38, MRPL39, MRPL4, MRPL45, MRPL50, MRPL9, MRPS12, MRPS14, MRPS16, MRPS25, MRPS28, MRPS33, MS4A10, MSH3, MSI1, MSL3B, MSRB2,
MTERF1, MTF1, MTFP1, MTHFD1L, MTHFD2, MTHFD2L, MTMR6, MTRES1, MTTP, MTUS2, MTX1, MUS81, MXD1, MXD3, MYC, MYCL, MYCN, MYH4, MYL6, MYLIP, MYO10, MYO1A, MYO1B, MYO1D, MYO1H,
MYO3B, MYO5B, MYO7A, MYOD1, MYOG, MYOM3, MYOZ1, MYRIP, N4BP2, N4BP2L2, NAA20, NAA35, NAA50, NABP2, NADK, NAGPA, NALF2, NAPRT, NARF, NCAM2, NCAPD3, NCBP3, NCEH1, NCK1, NCKAP1,
NCKIPSD, NCOA3, NDOR1, NDST1, NDUFA12, NDUFA3, NDUFA6, NDUFAB1, NDUFAF3, NDUFAF4, NDUFAF6, NDUFB10, NDUFB7, NDUFC1, NDUFS2, NDUFS7, NDUFS8, NDUFV1, NDUFV2, NECAB2, NECAP1, NECAP2, NECTIN1, NEDD4L, NEFH,
NEK5, NEK8, NELL2, NEMP2, NES, NEU1, NEURL1, NEURL2, NEUROG2, NEUROG3, NFATC1, NFKB2, NFKBIL1, NGDN, NGFR, NHEJ1, NHERF4, NHLRC3, NHP2, NHS, NHSL2, NIF3L1, NIFK, NIPAL3, NIPBL,
NIT2, NKAIN2, NKAIN3, NKD2, NKIRAS2, NKPD1, NKX2-1, NLE1, NLRX1, NME1, NME6, NME8, NMRK2, NMUR1, NNMT, NOB1, NOC3L, NOL11, NOL4, NOL7, NOMO1, NONO, NOP10, NOP14, NOP56,
NOXA1, NPBWR1, NPC1, NPDC1, NPHP3, NPL, NPM3, NPPC, NPR1, NPR2, NPR3, NPW, NQO2, NR0B1, NR1H3, NR1H5P, NR2C1, NR6A1, NRARP, NRCAM, NRG2, NRN1L, NRP1, NRTN, NRXN1,
NRXN2, NSFL1C, NSG2, NSMCE4A, NT5C, NT5C1A, NTAN1, NTNG2, NTRK1, NTRK2, NTS, NUB1, NUDT1, NUDT17, NUDT8, NUP133, NUP160, NUS1, NWD1, NWD2, NXNL2, NXPE4, NXPH3, NYAP1, OASL,
OAT, OCEL1, OCM, OCRL, ODF2, ODR4, OGFOD2, OLFML2A, OLIG2, OMA1, OPN5, OPRD1, OR10C1, OR2AG2, OR2C1, OR2F2, OR2H2, OR51B2, OR51M1, OR52N4, OR6S1, ORAI1, ORAI3, OSBPL7, OSCAR,
OTUD3, OVCA2, OVOL2, OXCT1, OXLD1, OXR1, OXT, P2RY13, P2RY6, P3H4, P4HA1, P4HA3, PABPC4, PAFAH1B3, PAFAH2, PAGR1, PAIP2, PAK1, PALM, PALS2, PAQR8, PARD3, PARK7, PARL, PARM1,
PARP11, PARP12, PARP16, PARP3, PARP9, PATZ1, PAX4, PAXBP1, PCBD2, PCBP2, PCDH7, PCDH8, PCDHA1, PCDHA10, PCDHA11, PCDHA12, PCDHA2, PCDHA3, PCDHA4, PCDHA5, PCDHA6, PCDHA7, PCDHA8, PCDHA9, PCDHB10,
PCDHB11, PCDHB12, PCDHB14, PCDHB15, PCDHB17P, PCDHB19P, PCDHB2, PCDHB3, PCDHB4, PCDHB5, PCDHB6, PCDHB7, PCDHB8, PCDHGA1, PCDHGA10, PCDHGA11, PCDHGA2, PCDHGA3, PCDHGA4, PCDHGA5, PCDHGA7, PCDHGA8, PCDHGA9, PCDHGB1, PCDHGB3,
PCDHGB4, PCDHGB5, PCDHGB6, PCDHGB7, PCDHGC3, PCGF2, PCID2, PCNT, PCNX1, PCNX2, PCSK1N, PCSK7, PDCD2L, PDE4A, PDE5A, PDE8B, PDGFA, PDGFD, PDGFRA, PDGFRL, PDK2, PDLIM7, PDRG1, PDS5A, PDS5B,
PDXDC1, PDXP, PDZD7, PEAK1, PEAR1, PEG10, PEG3, PER2, PEX1, PEX10, PEX26, PEX5, PEX5L, PFKFB1, PFN4, PGAM5, PGAP2, PGBD1, PGCKA1, PGGHG, PGM3, PHACTR3, PHF1, PHF11, PHF23,
PHKG1, PHLDA1, PHLDB1, PHLDB2, PHLPP1, PHLPP2, PHOSPHO2, PHRF1, PHYH, PHYKPL, PIDD1, PIGC, PIGQ, PIGT, PIGZ, PIK3AP1, PIK3IP1, PIK3R5, PIKFYVE, PIM1, PIM2, PINK1, PIP5K1B, PIP5KL1, PIPOX,
PIR, PITPNC1, PITPNM1, PKIB, PKLR, PKN1, PKN3, PKNOX2, PLA2G1B, PLA2G2D, PLA2G4E, PLA2R1, PLAAT5, PLBD2, PLCB1, PLCB3, PLCG1, PLCL2, PLD2, PLEC, PLEK2, PLEKHA3, PLEKHB1, PLEKHG1, PLEKHG2,
PLEKHO2, PLIN3, PLK2, PLK4, PLPP2, PLPP5, PLPP6, PLRG1, PLVAP, PLXDC1, PLXNA1, PLXNA2, PLXNC1, PM20D2, PMCH, PMFBP1, PMM1, PMPCB, PNISR, PNMA1, PNPLA5, POC1A, POC1B, POGLUT1, POGLUT2,
POLA2, POLD1, POLE, POLE2, POLM, POLR1D, POLR1F, POLR2C, POLR2F, POLR2H, POLR2I, POLR2J, POLR3A, POLR3E, POLR3GL, POM121, POMC, POMK, POP5, POP7, POPDC1, POU2AF3, POU2F1, POU2F2, POU2F3,
POU5F2, PPA2, PPARG, PPDPF, PPEF2, PPFIA3, PPFIA4, PPIF, PPIL1, PPIP5K2, PPL, PPM1F, PPM1G, PPM1H, PPM1J, PPM1N, PPOX, PPP1CA, PPP1R13L, PPP1R14A, PPP1R16B, PPP1R36, PPP1R3C, PPP1R42, PPP2R2A,
PPP2R2D, PPP2R5B, PPP4R2, PPP5C, PPP6R2, PPY, PRAMEF12, PRCP, PRDM1, PRDM13, PRDX1, PRELID1, PREP, PRIM2, PRKAA1, PRKAB1, PRKAG1, PRKAG3, PRKCB, PRKCH, PRLHR, PRMT1, PRND, PRODH2, PROM2,
PROSER1, PRP4K, PRPF18, PRPF4, PRPF40A, PRPH, PRPH2, PRPSAP1, PRPSAP2, PRR13, PRR23A, PRR5, PRRC2A, PRRG4, PRSS23, PRSS27, PRSS38, PRSS56, PRSS57, PRXL2C, PSIP1, PSMB4, PSMB5, PSMC3IP, PSMC4,
PSMC6, PSMD1, PSMD11, PSMD6, PSMD8, PSME1, PSMG2, PSTK, PTCH2, PTCHD3, PTCHD4, PTGDR2, PTGER4, PTGES2, PTGFR, PTGR1, PTH2R, PTHLH, PTMA, PTMS, PTPN2, PTPN20, PTPN7, PTPN9, PTPRE,
PTPRM, PTPRR, PTPRU, PTPRVP, PTTG1, PUF60, PVALB, PXMP2, PXN, PXYLP1, PYCARD, PYCR3, PYM1, PYROXD1, QTRT1, R3HCC1, R3HCC1L, R3HDM2, RAB11FIP4, RAB12, RAB1A, RAB1B, RAB24, RAB27A, RAB29,
RAB2B, RAB31, RAB32, RAB37, RAB3IP, RAB5B, RAB5IF, RAB6B, RABAC1, RABGGTA, RABIF, RAC3, RAD51B, RAD51D, RAE1, RAI1, RALGAPB, RALGDS, RAMAC, RAMP1, RAPGEF3, RAPGEFL1, RASA4, RASAL1, RASD1,
RASGEF1A, RASGEF1C, RASGRP1, RASGRP2, RASIP1, RASL10A, RASL11A, RASSF5, RBAK, RBBP5, RBFOX3, RBIS, RBM12B, RBM14, RBM15B, RBM45, RBM48, RBMXL2, RBP7, RBPJL, RBPMS, RCAN2, RCC1, RCC2, RCOR2,
RDH10, RDH11, RDH13, RDH14, REC8, RELT, REPS1, RERG, RETREG2, REV1, REX1BD, REXO1, RFC2, RFC3, RFC5, RFFL, RFLNB, RFTN1, RFWD3, RGCC, RGL3, RGMA, RGS6, RGS9, RHBDF1,
RHBDF2, RHOBTB1, RHOC, RHOD, RHOG, RHOQ, RHOT1, RHOU, RHOV, RILP, RIMBP2, RIMBP3, RIMKLA, RIN1, RINL, RINT1, RIPK1, RIPOR1, RIPOR3, RMC1, RMND5B, RMP64, RNASEL, RND2, RNF139,
RNF14, RNF141, RNF144A, RNF144B, RNF145, RNF150, RNF181, RNF185, RNF207, RNF214, RNF215, RNF216, RNF39, RNF41, RNF43, RNF8, RNPEPL1, RNPS1, RNU11, RO60, ROBO1, ROBO3, ROM1, ROR1, ROR2,
RPGR, RPIA, RPL10A, RPL11, RPL24, RPL26, RPL27, RPL35, RPL36, RPL36A, RPL37, RPL38, RPL5, RPL7, RPLP0, RPP14, RPP21, RPP25L, RPP30, RPRM, RPS14, RPS15, RPS16, RPS17, RPS19,
RPS20, RPS29, RPS4X, RPS6KA1, RPS6KC1, RRAGA, RRBP1, RRM2, RRP1, RRP9, RRS1, RSF1, RSL24D1, RSPH6A, RTBDN, RTCA, RTL1, RTN2, RTN4, RTN4R, RTN4RL1, RUBCNL, RUFY2, RUFY4, RUSC2,
RUVBL2, RWDD2A, RWDD3, RXFP2, RXFP3, RYR1, RYR2, S100A1, S100A13, S100A14, S100A16, S100A6, S100A7A, SAA3P, SAAL1, SACK1D, SACK1E, SACK1H, SACS, SAMD1, SAMD4A, SAMD4B, SAP25, SARS2, SAT1,
SATB1, SBK2, SCAF11, SCAF8, SCAI, SCARA5, SCARB2, SCARNA17, SCARNA2, SCGB1C1, SCGB3A1, SCIN, SCN2A, SCN8A, SCPEP1, SCRN2, SCT, SDAD1, SDC1, SDF2L1, SDK1, SEC14L1, SEC14L5, SEC24A, SEC24B,
SEC24C, SEC63, SECISBP2, SELE, SELENOM, SELENOV, SEMA3C, SEMA3D, SEMA3G, SEMA4C, SEMA5A, SEMA5B, SEMA6A, SENP3, SEPTIN7, SERPINB1, SERPINB6, SERPINB9, SERTAD1, SERTAD3, SESN3, SETBP1, SETD2, SETD7, SETMAR,
SF3A3, SF3B2, SFN, SFR1, SFRP2, SFRP4, SFXN3, SGCE, SGCZ, SGF29, SGPL1, SGSM1, SH2B1, SH2D4A, SH3BP1, SH3BP5, SH3GLB2, SH3KBP1, SH3PXD2A, SH3RF3, SHCBP1, SHISA2, SHISA3, SHISA6, SIGMAR1,
SIK1, SIK2, SIK3, SIPA1L1, SIRT4, SIRT7, SIX5, SKI, SKIC8, SLC10A2, SLC10A4, SLC12A3, SLC12A5, SLC12A9, SLC13A5, SLC18A3, SLC1A4, SLC22A23, SLC22A7, SLC23A1, SLC25A1, SLC25A22, SLC25A23, SLC25A33, SLC25A34,
SLC25A37, SLC25A38, SLC25A45, SLC25A5, SLC26A1, SLC26A2, SLC26A6, SLC27A4, SLC28A1, SLC2A1, SLC2A13, SLC2A3, SLC2A4, SLC2A5, SLC30A1, SLC30A2, SLC30A5, SLC33A2, SLC34A2, SLC35D2, SLC35E4, SLC35F1, SLC35F3, SLC35G2, SLC35G3,
SLC36A1, SLC37A1, SLC37A2, SLC39A13, SLC39A8, SLC39A9, SLC43A2, SLC44A3, SLC44A4, SLC47A2, SLC48A1, SLC4A2, SLC4A3, SLC4A8, SLC4A9, SLC52A2, SLC52A3, SLC5A1, SLC5A5, SLC5A6, SLC5A8, SLC61A1, SLC6A4, SLC6A6, SLC6A8,
SLC7A7, SLC9A1, SLC9A4, SLCO2B1, SLCO3A1, SLCO5A1, SLIT3, SLITRK5, SLX1B, SMAGP, SMAP2, SMARCC2, SMARCD1, SMC3, SMC4, SMCO1, SMG6, SMIM1, SMIM12, SMIM5, SMIM8, SNAI1, SNAI2, SNAI3, SNAPC5,
SNCB, SNCG, SNED1, SNF8, SNHG11, SNHG12, SNHG7, SNORA16A, SNORA17A, SNORA23, SNORA44, SNORA47, SNORA61, SNORC, SNORD110, SNORD70, SNORD83B, SNORD93, SNORD99, SNRNP25, SNRPE, SNX11, SNX15, SNX17, SNX21,
SNX22, SNX33, SOCS1, SOCS2, SOCS3, SORCS3, SORL1, SORT1, SOX10, SOX12, SOX15, SOX6, SOX8, SPAG1, SPAG6, SPAG7, SPART, SPATA20, SPATA3, SPATA33, SPEF2, SPHKAP, SPMIP4, SPNS1, SPNS2,
SPO11, SPOCK1, SPOPL, SPP1, SPR, SPRY1, SPRYD4, SPSB2, SPTY2D1, SRCIN1, SRGAP1, SRP9, SRR, SRRM4, SRRT, SRXN1, SSR4, SSTR4, ST3GAL1, ST6GAL1, ST6GALNAC5, ST6GALNAC6, ST8SIA1, ST8SIA5, STAG1,
STAU2, STEAP1, STIM1, STK11, STK26, STK32B, STK4, STK40, STOML1, STOX1, STPG1, STRA13, STRA8, STX1B, STX3, STXBP3, SUCLG1, SUDS3, SUFU, SULF2, SULT4A1, SUMO3, SUOX, SUPT16H, SUPT5H,
SVIL, SWI5, SWSAP1, SYBU, SYCP2, SYMPK, SYN3, SYNGR1, SYNJ2, SYNM, SYPL1, SYS1, SYT13, SYT7, SYT8, TAAR9, TAB1, TACR1, TADA2B, TAF15, TAF1C, TAF5, TAFA2, TAFA3, TAFA4,
TAFA5, TAGLN, TAL2, TAMM41, TANGO2, TANGO6, TAP2, TAPBP, TARS3, TAS1R1, TASP1, TAT, TBATA, TBC1D10B, TBC1D10C, TBC1D14, TBC1D25, TBC1D4, TBC1D7, TBCB, TBCC, TBX18, TCAF2, TCAM1P, TCERG1,
TCERG1L, TCF7L1, TCHP, TCIM, TCP11, TCTN1, TCTN3, TDRD12, TDRD9, TEKT4, TEKT5, TELO2, TENM4, TENT5A, TENT5B, TERT, TESK1, TESK2, TESMIN, TET1, TEX19, TEX2, TEX22, TEX264, TFAP2A,
TFAP2C, TFAP4, TFDP2, TFEB, TGFA, TGFB1, TGFB1I1, TGFB3, TGFBR1, TGM2, THAP11, THAP2, THAP7, THBD, THBS1, THBS3, THCYTX, THEM6, THRB, TIGD2, TIMCC, TIMELESS, TIMM21, TIMM22, TIMM8A,
TIMP1, TINF2, TIPARP, TIRAP, TJP2, TK1, TKFC, TLCD1, TLCD2, TLCD5, TLE1, TLE3, TLR2, TM4SF5, TM7SF2, TMC8, TMCC1, TMCC2, TMED2, TMED3, TMED4, TMEFF2, TMEM102, TMEM106C, TMEM109,
TMEM11, TMEM121, TMEM132E, TMEM134, TMEM141, TMEM14A, TMEM151B, TMEM158, TMEM167B, TMEM170A, TMEM176A, TMEM176B, TMEM191C, TMEM200A, TMEM201, TMEM203, TMEM208, TMEM220, TMEM229B, TMEM232, TMEM233, TMEM242, TMEM247, TMEM250, TMEM255A,
TMEM260, TMEM268, TMEM278, TMEM44, TMEM45B, TMEM50A, TMEM51, TMEM62, TMEM65, TMEM67, TMEM82, TMEM92, TMOD1, TMOD4, TMPO, TMPRSS12, TMTC2, TMUB2, TMX2, TNFAIP3, TNFRSF11A, TNFRSF21, TNFRSF8, TNK2, TNNI2,
TNNI3, TNNT3, TNS1, TOGARAM2, TOMM20L, TOMM22, TOMM40L, TOMM5, TONSL, TOPAZ1, TOR1AIP1, TOR1AIP2, TOX, TOX3, TOX4, TP53I11, TP53RK, TPBG, TPBGL, TPD52L1, TPD52L2, TPGS1, TPH2, TPM1, TPPP3,
TPR, TPST1, TRAF3, TRAF5, TRAF6, TRAF7, TRAM1, TRAPPC3, TRAPPC3L, TRAPPC5, TREX1, TRIB1, TRIB2, TRIB3, TRIM14, TRIM2, TRIM26, TRIM31, TRIM46, TRIM65, TRIM67, TRIM9, TRIO, TRIP10, TRIP6,
TRMO, TRMT10A, TRMU, TRPA1, TRPC3, TRPC4, TRPC4AP, TRPM5, TRPV2, TRRAP, TSC1, TSC22D2, TSC22D3, TSC22D4, TSEN2, TSFM, TSLIG3B, TSPAN1, TSPAN13, TSPAN18, TSPAN6, TSPOAP1, TSPYL1, TSTD3P, TTC12,
TTC13, TTC19, TTC21B, TTC33, TTC34, TTC7B, TTC9B, TTLL1, TTLL13, TTLL4, TTLL6, TTPAL, TUBA3E, TUBB2A, TWSG1, TXNDC9, TXNRD2, TYK2, TYRO3, TYSND1, TYW3, UBA2, UBAP1L, UBE2E3, UBE2F,
UBE2I, UBE2L6, UBE2O, UBE2Q1, UBE2QL1, UBE3D, UBE4A, UBOX5, UBQLN4, UBR3, UBR7, UCHL3, UCHL5, UCKL1, UCP1, UGGT2, UIMC1, ULK2, UNC45A, UNC5CL, UPF3A, UPK1A, UPK3A, UQCC2, UQCC5,
UROD, USB1, USF2, USH1G, USP2, USP27X, USP29, USP42, USP43, USP50, USP51, USP9X, UST, UTP14C, UTP25, UTP3, UTP6, VAMP5, VAMP8, VARS2, VAT1, VAV2, VEZT, VGLL4, VIL1,
VIM, VIPR1, VMO1, VPS26A, VPS26B, VPS35L, VPS37D, VPS4A, VPS50, VSIR, VSNL1, VSTM2L, VTA1, VTI1A, VTI1B, VWA3A, VWA8, VWCE, WASF1, WBP2, WDFY2, WDR18, WDR25, WDR37, WDR41,
WDR48, WDR70, WDR77, WDSUB1, WFDC12, WFDC9, WFIKKN1, WIF1, WIPF2, WNK1, WNT1, WNT11, WNT7A, WNT9A, WSB2, WSCD1, WWOX, XBP1, XKR8, XPO1, XRCC5, XRN1, XTBD1, XXYLT1, XYLB,
YAE1, YARS2, YDJC, YEATS4, YIPF6, YJU2, YLPM1, YPEL3, YTHDC2, YTHDF2, YWHAG, ZBED3, ZBTB16, ZBTB22, ZBTB33, ZBTB34, ZBTB39, ZBTB41, ZC2HC1C, ZC3H12B, ZC3H12D, ZC3H14, ZC3H15, ZC3H7A, ZCCHC4,
ZDHHC1, ZDHHC18, ZDHHC6, ZFC3H1, ZFP2, ZFP41, ZFP42, ZFP64, ZFP90, ZFP91, ZFR2, ZFTA, ZFTRAF1, ZFYVE26, ZGLP1, ZHX2, ZMYM2, ZMYM3, ZMYND10, ZNF189, ZNF208, ZNF212, ZNF219, ZNF251, ZNF253,
ZNF280B, ZNF280D, ZNF282, ZNF3, ZNF319, ZNF32, ZNF335, ZNF341, ZNF385A, ZNF398, ZNF416, ZNF420, ZNF423, ZNF536, ZNF593, ZNF595, ZNF639, ZNF704, ZNF729, ZNF746, ZNF764, ZNF786, ZNF821, ZNF830, ZNG1A,
ZNHIT3, ZNRF1, ZPBP, ZPBP2, ZSWIM5, ZSWIM7, ZYX, ZZZ3
